Organism: Homo sapiens
Source: DISEASES (Jensen lab), knowledge channel; confidence from 1 to 5

Genes annotated directly (1):
- AADAC (arylacetamide deacetylase): confidence 5, MedlinePlus

Term: ICD10:Q917
